Organism: Macaca mulatta
Source: Gene Ontology annotations
Aspect: cellular component
Evidence codes: IEA electronic annotation

Genes annotated directly (3):
- ABCC9 (ATP binding cassette subfamily C member 9): part of, IEA
- KCNJ8: part of, IEA
- ABCC8 (ATP binding cassette subfamily C member 8): part of, IEA

GO term: inward rectifying potassium channel
A protein complex that comprises four pore-forming (Kir6.x) and four regulatory sulphonylurea receptor (SURx) subunits and forms a transmembrane channel through which ions may pass. The opening and closing of the channel is regulated by ATP: binding of ATP to the Kir6.x subunit inhibits channel activity, whereas binding of Mg2+-complexed ATP or ADP to the SURx subunit stimulates channel activity.
Identifier: GO:0008282
Synonyms: ATP-sensitive potassium channel complex; inward rectifying K+ channel
Parent terms: is a potassium channel complex; is a plasma membrane protein complex
